# brachydactyly type A1C

Organism: Xenopus laevis
Source: Alliance of Genome Resources disease annotations
Evidence codes: IEA electronic annotation

A brachydactyly type A1 has material basis in homozygous or heterozygous mutation in the GDF5 gene on chromosome 20q11.

Associated genes (2):
- gdf5.L (growth differentiation factor 5 L homeolog): implicated via orthology, IEA based on GDF5 (Hsa)
- gdf5.S (growth differentiation factor 5 S homeolog): implicated via orthology, IEA based on GDF5 (Hsa)

Identifier: DOID:0110977
Synonyms: BDA1C; brachydactyly type A1, C
Parent terms: is a brachydactyly type A1; is a genetic disease
